Pathway: Ephrin B reverse signaling
Species: Mus musculus
Database: NCI-Nature Pathway Interaction Database, Enrichment Map gene sets
Note: members projected from human orthologs

Genes (26):
Src, Lyn, Lck, Pik3r1, Map2k4, Mapk8, Tiam1, Rac1, Ephb4, Nck2, Rgs3, Efnb1, Pik3ca, Map3k7, Hck, Ptpn13, Dnm1, Itgb3, Fgr, Fyn, Itga2b, Efnb2, Ephb1, Ephb2, Yes1,
Blk
